ZNF8 (Homo sapiens): relations recorded in MSigDB transcription factor motif sets

ZNF8 has its expression controlled by LEF1; OR5I1; SOX9.